# nuclear type mitochondrial complex I deficiency 30

Organism: Rattus norvegicus
Source: Rat Genome Database disease ontology annotations
Evidence codes: ISO sequence orthology

A nuclear type mitochondrial complex I deficiency that has material basis in hemizygous mutation in the NDUFB11 gene on chromosome Xp11.3.

Genes annotated directly (1):
- Ndufb11 (NADH:ubiquinone oxidoreductase subunit B11): ISO from OMIM; ISO from ClinVar PMID:25741868

Identifier: DOID:0112098
Synonyms: MC1DN30
Parent terms: is a X-linked recessive disease; is a nuclear type mitochondrial complex I deficiency
